U2-type spliceosomal complex (GO:0005684)
Saccharomyces cerevisiae, YeastEnrichr library GO Cellular Component 2018

Set type: genes annotated to a Gene Ontology cellular component

Genes (61):
- ISY1 (Isy1p)
- STO1 (Sto1p)
- SNU71 (Snu71p)
- CWC23 (U2-type spliceosomal complex subunit CWC23)
- PRP16 (DEAH-box RNA helicase PRP16)
- HSH49 (U2 snRNP complex subunit HSH49)
- SPP382 (mRNA splicing protein SPP382)
- SNU56 (Snu56p)
- CBC2 (nuclear cap-binding protein subunit CBC2)
- MSL5 (mRNA splicing protein MSL5)
- PRP11 (spliceosome assembly protein PRP11)
- SMB1 (mRNA splicing protein SMB1)
- CWC27 (putative peptidylprolyl isomerase CWC27)
- NTC20 (Ntc20p)
- MSL1 (U2 snRNP complex subunit MSL1)
- SLU7 (mRNA splicing protein SLU7)
- MUD1 (Mud1p)
- SYF2 (Syf2p)
- PRP45 (mRNA splicing protein PRP45)
- CWC24 (U2-type spliceosomal complex subunit CWC24)
- CWC25 (U2-type spliceosomal complex subunit CWC25)
- CUS2 (U2 snRNP complex subunit CUS2)
- CWC22 (U2-type spliceosomal complex subunit CWC22)
- LUC7 (Luc7p)
- SME1 (mRNA splicing protein SME1)
- NAM8 (Nam8p)
- PRP9 (SF3a splicing factor complex subunit PRP9)
- CWC15 (U2-type spliceosomal complex subunit CWC15)
- URN1 (Urn1p)
- RSE1 (U2 snRNP complex subunit RSE1)
- MRN1 (Mrn1p)
- PRP18 (mRNA splicing protein PRP18)
- PRP42 (mRNA splicing protein PRP42)
- SMX2 (mRNA splicing protein SMX2)
- SMD3 (mRNA splicing protein SMD3)
- PRP39 (Prp39p)
- BUD13 (Bud13p)
- PRP40 (snoRNA-splicing protein PRP40)
- ECM2 (Pre-mRNA-splicing factor ECM2)
- NAB6 (Nab6p)
- MUD2 (Mud2p)
- LEA1 (U2 snRNP complex subunit LEA1)
- PRP19 (E3 ubiquitin-protein ligase PRP19)
- PRP2 (DEAH-box RNA-dependent ATPase PRP2)
- LSM7 (Sm-like protein LSM7)
- SMD1 (mRNA splicing protein SMD1)
- SNP1 (U1 snRNP complex subunit SNP1)
- SNT309 (Snt309p)
- CLF1 (Clf1p)
- CEF1 (Cef1p)
- SYF1 (mRNA splicing protein SYF1)
- YJU2 (mRNA splicing protein YJU2)
- CUS1 (U2 snRNP complex subunit CUS1)
- CWC21 (U2-type spliceosomal complex subunit CWC21)
- SMD2 (mRNA splicing protein SMD2)
- PRP21 (Prp21p)
- YHC1 (Yhc1p)
- NTR2 (Ntr2p)
- HSH155 (U2 snRNP complex subunit HSH155)
- PRP22 (DEAH-box ATP-dependent RNA helicase PRP22)
- CWC2 (active spliceosome conformation promoter CWC2)
